intracellular chloride channel activity (GO:0061778)
Homo sapiens, miEAA, GO Annotations indirect mature

microRNAs (12):
hsa-miR-516b-5p, hsa-miR-6783-5p, hsa-miR-124-3p, hsa-miR-6515-5p, hsa-miR-6797-5p, hsa-miR-5706, hsa-miR-1249-5p, hsa-miR-6869-5p, hsa-miR-181a-5p, hsa-miR-1299, hsa-miR-4782-5p, hsa-miR-526b-5p
